GO0046533 negative regulation of photoreceptor cell differentiation
Mus musculus, miEAA, miRWalk GO mature

microRNAs (5):
mmu-miR-124-3p, mmu-miR-17-5p, mmu-miR-34a-5p, mmu-miR-145a-5p, mmu-miR-146a-5p
